Gene set: Oculo cerebral dysplasia
Species: Homo sapiens
Database: Enrichr library Rare Diseases AutoRIF Gene Lists
Set type: genes associated with a disease
Resource: https://amp.pharm.mssm.edu/geneshot/

Genes (11):
C2, C3, CHN1, EDA, FGF13, HOXA1, KIF21A, SALL4, SNRPF, SNRPN, TXNL4A
